positive regulation of ascospore-type prospore membrane formation
Candida parapsilosis CDC317, Gene Ontology annotations

Any process that activates or increases the frequency, rate or extent of formation of an ascospore-type prospore membrane.

Identifier: GO:1903024
Synonyms: positive regulation of forespore membrane biosynthesis; positive regulation of forespore membrane formation; positive regulation of FSM assembly; positive regulation of FSM biosynthesis; positive regulation of FSM formation; up regulation of ascospore-type prospore membrane assembly
Parent terms: is a positive regulation of cellular component biogenesis; is a positive regulation of cellular component organization; is a positive regulation of ascospore formation; is a regulation of ascospore-type prospore membrane formation
Regulates: positively regulates ascospore-type prospore membrane formation
Aspect: biological process
Evidence codes: IEA electronic annotation

Genes annotated directly (1):
- YPT31 (Rab family GTPase): acts upstream of or within, IEA
